Organism: Mus musculus
Source: UniBind robust binding sites (part 5 of 5)
Method: ChIP-seq peaks with a well-placed motif match, within 1000 bases of a transcription start site; from most of the collection's experiments

Genes with a site, most supported first, continued:
Eef1akmt3, Agap2, Os9, ENSMUSG00000098057, Gm23819, Nab2, Snord59a, Timeless, Pan2, Cnpy2, Smarcc2, Mir8105, Zc3h10, Cd63, Sfi1, Eif4enif1, 4921536K21Rik, Dusp18, Slc35e4, Tcn2, Sec14l4, Sec14l2, Rnf215, Ap1b1, Kremen1,
Znrf3, Pgam2, Polm, Myl7, Snora9, Snhg15, Pno1, Dnaaf10, Etaa1, ENSMUSG00000086468, ENSMUSG00000104244, Mir1933, Ugp2, Gm12043, Rpsa-ps3, Usp34, Cfap36, Gm8098, Cimip6, Acyp2, Rhbdf1, Gm12128, Lsm11, Thg1l, Gm12165,
Tgtp2, ENSMUSG00000082116, Zfp62, Mapk9, Cby3, Rufy1, Rmnd5b, Jade2, Shroom1, Gm74490, Cdc42se2, Ccdc69, Gemin5, Or2t29, Or2ab1, Gjc2, Zkscan17, 4933439C10Rik, Flcn, ENSMUSG00000087249, Nt5m, Llgl1, Dhrs7b, Natd1, Map2k3,
Map2k3os, Grap, Sack1g, Prpsap2, Trpv2, Hs3st3b1, Usp43, ENSMUSG00000055134, Myh10, Rpl26, Pfas, Aloxe3, Cntrob, Trappc1, Cyb5d1, Naa38, Kdm6b, Fxr2, Senp3, Tnfsf13os, Tnfsf13, Tnfsfm13, Tnfsf12, Polr2a, Slc16a13,
Pfn1, Slc13a5, ENSMUSG00000086951, Xaf1, Tekt1, Ube2g1, Tax1bp3, Emc6, Mettl16, Mnt, Serpinf1, Tlcd2, Rflnb, ENSMUSG00000080701, Vps53, Ssh2, Trp53i13, Gm10277, Phf12, Eral1, Slc13a2, Sebox, ENSMUSG00000085941, Tefm, Ccl7,
ENSMUSG00000064856, Aatf, Ggnbp2, Appbp2, Appbp2os, Ppm1d, Bcas3os1, Brip1, Brip1os, Ints2, ENSMUSG00000096205, Vezf1, Msi2, C030037D09Rik, Tom1l1, Nme1, Nme1-nme2, Spag9, Abcc3, Mycbpap, ENSMUSG00000081007, Ngfr, Abi3, Gngt2, Gm11534,
Hoxb4, ENSMUSG00000081249, Scrn2, Mllt6, Ormdl3, Gsdma, Gm22059, Cdc6, Krt222, Krt10, Eif1, Fkbp10, Cnp, Dnajc7, Kat2a, Hspb9, Mlx, Ezh1, Psme3, Rundc1, Gm27029, Ptges3l, Ifi35, 4930417O22Rik, G6pc3,
Hrob, ENSMUSG00000086162, 2410004I01Rik, Plekhm1, Lyzl6, Arf2, Bptf, Psmd12, Axin2, Slc16a6, Prkar1a, Mtnap1, Vcf1, Dnai2, Grin2c, Fdxr, Mrpl58, Llgl2, Galk1, Trim47, Sphk1, Gm11742, ENSMUSG00000098792, Mfsd11, Syngr2,
Gm20708, Birc5, Usp36, Engase, Eif4a3, Endov, A930037H05Rik, Gm11766, Gm11770, Bahcc1, Arhgdia, ENSMUSG00000102881, Alyref, Anapc11, Rac3, Dus1l, Gm11792, Ogfod3, Hexd, Fn3krp, Rab10, Kif3c, Efr3b, Cenpo, Ptrhd1,
Mfsd2b, Gm48898, Pum2, ENSMUSG00000097627, Nbas, Gm48607, Lpin1, Nol10, ENSMUSG00000114024, 1700030C10Rik, Cpsf3, ENSMUSG00000062352, Iah1, Cys1, Rrm2, Gm17746, Gm47733, Sntg2, Dld, Gm33308, F730043M19Rik, Lsmem1, Gm47012, Gm7370, Pnpla8,
Gm47096, Nova1, Scfd1, Strn3, Ap4s1, Foxa1, Dnaaf2, Pole2, Gm47545, Klhdc2, Tmx1, Gm46355, ENSMUSG00000084463, Gm47555, Gpr135, Six4, Trmt5, Slc38a6, Cdc50b, Prkch, ENSMUSG00000087700, Snapc1, Fntb, Churc1, Pals1,
ENSMUSG00000112545, Gm47766, Dcaf5, Gm49654, Dcaf4, Rbm25, Gm29361, Gm47748, Acot2, Gm47447, Rnf113a2, Rps6kl1, Jdp2, Gm47863, Flvcr2, Tmed8, Samd15, Ahsa1, Vipas39, ENSMUSG00000106561, Ism2, Kcnk10, Ptpn21, Gm47139, Gm47138,
Kcnk13, Psmc1, Gm10432, Mir1936, Lyset, Moap1, Gm47166, Serpina1e, ENSMUSG00000093356, Serpina3k, Ak7, Vrk1, Gm34785, Mok, 4921507G05Rik, Gm26912, Rcor1, Trmt61a, Coa8, Bag5, Gm15996, Zfyve21, Xrcc3, Ppp1r13b, Kif26a,
Zbtb42, Clba1, ENSMUSG00000113830, Btbd6, 9230104M06Rik, Tedc1, Ighv11-2, ENSMUSG00000096107, Pfkp, Gm48871, Zmynd11, ENSMUSG00000065158, Gpr137b, Ggps1, Arid4b, Inhba, Cdk13, ENSMUSG00000081191, Zkscan8, H3c11, H4c18, ENSMUSG00000106440, Zfp184, Gm11280, H4c9,
Abt1, H2bc6, ENSMUSG00000080741, H1f2, H3c3, H2bc3, H2ac5-ps, ENSMUSG00000106595, H4c2, ENSMUSG00000075029, Slc17a1, Gm11341, Gm53019, Mboat1, Irf4, A530084C06Rik, ENSMUSG00000087276, Gmds, ENSMUSG00000113965, Pxdc1, Gm15908, Gm48629, Cdyl, Rpp40, Gm48746,
Gm48770, Gm47732, Riok1, Cage1, ENSMUSG00000114525, ENSMUSG00000114300, Mak, Gm26877, Tbc1d7, Cd83, Gm34276, Jarid2, 5033430I15Rik, Atxn1, Gm47523, Fam8a1, Tpmt, Kdm1b, Gm48581, ENSMUSG00000095214, Wnk2, Bicd2, Nxnl2, Gm22806, Auh,
Thoc3, Cltb, Tspan17, Prr7, Gm48441, 4930455J16Rik, Gm47947, Ntrk2, Tut7, ENSMUSG00000114354, Gm48500, Ctla2b, Gm49392, Ctla2a, Gm49391, Gm5141, Hsd17b3, Ctsl, Cdk20, ENSMUSG00000113696, Zfp712, ENSMUSG00000114516, Gm48894, Zfp493, D030007L05Rik,
Gm36529, Lpcat1, Clptm1l, Exoc3, Zfp72, Cast, ENSMUSG00000114522, Tmem161b, A230107N01Rik, Zcchc9, Msh3, Dhfr, Jmy, Poc5, Cert1, ENSMUSG00000113379, Gm41030, Gtf2h2, Gm24261, Gm47008, Mast4, Erbin, Nt5el, AI197445, Mier3,
Gm34586, Gm47464, Nnt, ENSMUSG00000116207, Gm2897, ENSMUSG00000072723, Gm26661, Psmd6, Ube2e1, Gm21738, Kcnk5, Camk2g, Gm30108, Dusp29, Samd8, Vdac2, ENSMUSG00000114722, Rps24, 4933413J09Rik, Arhgef3, Lrtm1, Prkcd, Ankrd28, Ogdhl, Gm5460,
Gm49032, Prxl2a, Ero1a, Psmc6, Gm49125, Gm49137, Tlr11, Pnp2, Rnase6, ENSMUSG00000114985, Gm49256, Chd8, Gm43766, Tox4, Rab2b, Psmb5, Cdh24, Gm17606, Mhrt, Myh7, Ngdn, Psme1, Rnf31, Psme2, Sdr39u1,
Parp4, ENSMUSG00000086486, Phf11d, Cab39l, Setdb2, Mipep, Mipepos, ENSMUSG00000115627, Gm37820, Fam124a, Hmbox1, Ints9, Fzd3, Esco2, Adra1a, Dpysl2, Gm5464, Bnip3l, Mir6950, Mlnr-ps, Fndc3a, Med4, Gm4278, Ccdc122, Lacc1,
ENSMUSG00000115637, Gm23278, ENSMUSG00000115762, Mir17hg, Tm9sf2, ENSMUSG00000085615, Gm5089, Prkaa1, Ptger4, ENSMUSG00000114998, Gm2150, ENSMUSG00000088749, Osmr, Brix1, Rad1, Myo10, Ank, ENSMUSG00000115161, Cct5, Atpsckmt, Gm32618, Tspyl5, Rida, Pop1, Vps13b,
Fbxo43, Spag1, Gm10384, Rrm2b, ENSMUSG00000115249, Gm49097, Lrp12, Eif3h, Dscc1, Mtbp, Mrpl13, Tmem65, Mtss1, Gm37947, Myc, ENSMUSG00000099295, Gm27153, Gm17035, Peg13, Dennd3, ENSMUSG00000102028, Gpihbp1, Ccdc166, Parp10, Grina,
Ppp1r16a, C030006K11Rik, ENSMUSG00000115920, 1110038F14Rik, Gm22107, Gm26329, Cdc42ep1, Gm10865, ENSMUSG00000116287, Tmem184b, Apobec3, ENSMUSG00000116125, Gm24204, Syngr1, Mrtfa, 4930483J18Rik, Mchr1, Ep300, ENSMUSG00000080527, ENSMUSG00000103520, L3mbtl2, Zc3h7b, Tob2, Gm49476, Cyp2d36-ps,
ENSMUSG00000075517, Bik, Tspo, Phf21b, Atxn10, Mirlet7b, Mapk12, Mapk8ip2, Zcrb1, Pphln1, Arid2, Slc38a2, Gm38144, Rpap3, Tmem106c, Lalba, Kansl2, Ccnt1, ENSMUSG00000091050, Adcy6, Gm25999, Gm49458, Bcdin3d, Gpd1, Gm18890,
Larp4, ENSMUSG00000100084, Dip2b, Gm49492, Dazap2, ENSMUSG00000097093, Mir6962, Tamalin, Gm36026, Spryd3, Prr13, Cbx5, Hnrnpa1, Itga5, Zfp597, Tfap4, Vasn, Cdip1, Smim22, Gm42477, Alg1, Eef2kmt, Gm41414, Emp2, Parn,
Pdxdc1, Bmerb1, Ifitm7, Lztr1, Gm6048, Septin5, Gm49601, Cdc45, Ufd1, Klhl6, Camk2n2, Clcn2, Polr2h, 2510009E07Rik, 1300002E11Rik, Igf2bp2, Gm15651, Gm30505, Rfc4, ENSMUSG00000116733, Trp63, P3h2, Cldn1, ENSMUSG00000089705, Fam43a,
Gm15743, Ncbp2, Ncbp2as2, ENSMUSG00000081404, Gm49733, Pak2, Pigx, Cep19, 1700119H24Rik, Parp14, Wdr5b, ENSMUSG00000095395, ENSMUSG00000105863, Adprh, ENSMUSG00000097576, Zbtb20, Phldb2, Gm17900, Dppa2, Cip2a, Dzip3, Cep97, Cpox, Epha3, Zfp654,
Cggbp1, 4930567J20Rik, Hspa13, Usp25, Cxadr, Ncam2, Jam2, Gabpa, Atp5pf, App, Usp16, Gm49704, ENSMUSG00000083226, Il10rb, Ifngr2, Tmem50b, Gm15976, ENSMUSG00000097139, Mir802, ENSMUSG00000116822, Psmg1, Mx1, Fam3b, Gm7043, Snx9,
Dynlt1b, Dynlt1c, Sft2d1, 4930506C21Rik, Gm49987, T2, Tcte2, Gm49936, Ermard, Dynlt2a1, Dynlt2a2, Psmb1, Zfp54, Zfp994, Zfp944, Zfp758, Zfp946, Zfp945, 6330415G19Rik, Tnfrsf12a, Paqr4, Flywch2, Elob, ENSMUSG00000085185, Ntn3,
ENSMUSG00000095396, Telo2, 4930541O19Rik, Gm50312, Ciao3, Ccdc78, Rhbdl1, Mettl26, Pgap6, Mrpl28, Zbtb9, Gm50253, Itpr3, Nudt3, Gm49741, ENSMUSG00000086485, Slc26a8, ENSMUSG00000087693, Srsf3, Gm16196, Rnf8, ENSMUSG00000098374, ENSMUSG00000117376, Gm50244, ENSMUSG00000118382,
Wdr4, Gm50103, U2af1, Gm49999, ENSMUSG00000097305, Akap8, Akap8l, Cyp4f39, Zfp799, Zfp952, Zfp763, Zfp563, Hnrnpm, Marchf2, Angptl4, Tapbp, Gm19412, Rgl2, Pfdn6, Wdr46, Rps18, Vps52, Tap2, Gm20496, ENSMUSG00000083522,
Ager, Cyp21a2-ps, Nelfe, Skic2, Gm20481, Vars1, D17H6S53E, Gm20522, Atp6v1g2, Nfkbil1, H2-Q5, Gtf2h4, Mir1894, ENSMUSG00000092368, H2-T13, H2-T5, Gm20478, Cenpq, Mmut, Cd2ap, 1600014C23Rik, Polr1c, Yipf3, Dlk2, Mrpl2,
ENSMUSG00000084572, Tomm6, Tomm6os, Mdfi, Gm25201, ENSMUSG00000084288, Gm45330, Kif6, Plcl2, Efhb, Rab5a, Sult1c2, Adgre4, Zfp119a, Zfp959, Mpnd, Sh3gl1, Ubxn6, Dpp9, Lonp1, Dus3l, Tnfsf14, Mir6978, Man2a1, Twsg1,
Gm49932, Rab12, Gm36201, Zbtb14, ENSMUSG00000117069, ENSMUSG00000097282, Alk, Lbh, ENSMUSG00000117096, Gm31328, Rasgrp3, Fam98a, Cebpz, Ndufaf7, Cdc42ep3, Gm17315, ENSMUSG00000088453, Srsf7, Ttc39d, ENSMUSG00000117375, Eml4, ENSMUSG00000117442, Lrpprc, Ppm1b, 1110020A21Rik,
Prkce, 0610012D04Rik, Gm30794, Fbxo11, Ston1, Jcad, ENSMUSG00000063087, Mir1893, Gm28529, Rab18, Mib1, Gata6, Rbbp8, Gm50069, Cables1, Riok3, Rmc1, Gm15956, Gm50063, Mep1b, Zfp24, Rprd1a, Gm49980, Pik3c3, Polr2d,
Gm26533, Wdr33, Iws1, Gypc, Kdm3b, Matr3, Dnajc18, ENSMUSG00000091842, Wdr55, 3222401L13Rik, Pcdhgc3, Arap3, ENSMUSG00000118056, Dele1, 1700086O06Rik, Spry4, ENSMUSG00000118257, Yipf5, A930012L18Rik, Mcc, Kcnn2, ENSMUSG00000118074, ENSMUSG00000117780, Ap3s1, Atg12,
Gm49973, Sema6a, Tnfaip8, Snx24, Gm4221, ENSMUSG00000118153, ENSMUSG00000097324, Pcyox1l, Txnl1, Wdr7, Onecut2, Atp8b1, Oacyl, Ccbe1, Gm15958, Chmp1b, Gm50169, ENSMUSG00000117891, Me2, Ska1, Mbd1, Smad7, ENSMUSG00000117717, ENSMUSG00000117888, 4930445N18Rik,
Zfp516, 4930592I03Rik, Socs6, Gm7798, Tesmin, ENSMUSG00000024869, Nudt8, 4833408A19Rik, Ndufv1, Rhod, A930001C03Rik, Rce1, Sart1, ENSMUSG00000051133, Ap5b1, Gm50315, Fam89b, ENSMUSG00000098865, Neat1, ENSMUSG00000098543, ENSMUSG00000098974, ENSMUSG00000098986, Arl2, Mir192, Mir194-2,
Gm50198, Prdx5, Vegfb, Macrod1, Otub1, Rcor2, Slc22a26, Tmem179b, Eef1g, ENSMUSG00000064032, Fen1, Tmem258, ENSMUSG00000118330, Dagla, Syt7, Sdhaf2, Cpsf7, Slc15a3, ENSMUSG00000118027, Tmem132a, Tmem109, Ccdc86, AW112010, Gm6501, Patl1,
Gnaq, Carnmt1, Rorb, Zfand5, Gda, Dmrt2, 2610016A17Rik, Smarca2, Gm50101, Gldc, Prkg1, Stambpl1, Gm50239, Ifit2, Ifit3b, Gm18425, Noc3l, Cyp2c55, ENSMUSG00000093303, Cyp2c69, Aldh18a1, Gm27042, Blnk, Rrp12, Pgam1,
Hps1, Got1, Cutc, Cox15, Taf5, Sh3pxd2a, Stn1, Sfr1, Cfap43, Dusp5, Gm50394, Gm16299, Acsl5, Gm50270, Gm50285, Gm50440, Pdzd8, Rab11fip2, ENSMUSG00000091378, Nanos1, Dennd10, Zfp950, Fam171a1, Frmd4a, Mcm10,
Ccdc3, Atp5f1c, Kin, Mir297a-3, Prkcq, ENSMUSG00000102329, Trdmt1, Vim, Mir7655, Bmi1, Msrb2, Yme1l1, Mastl, Noxa1, Ndor1, Tmem203, Clic3, Fcna, Lcn5, Bmyc, Ubac1, Nacc2, Lhx3, Mir126a, Mir126b,
Surf2, Surf1, Rexo4, Fam163b, Rxra, Pierce1, Ralgds, Barhl1, Ntng2, Lrrc8a, ENSMUSG00000100747, Sh3glb2, Tor1a, Gm13441, Plpp7, Dpm2, Ak1, Fpgs, Gm23546, Ralgps1, Mvb12b, B3galt9, ENSMUSG00000085599, AI182371, Stom,
Ttll11, Morn5, Ndufa8, ENSMUSG00000081496, ENSMUSG00000082931, Scai, Gm13511, Rbm43, Rif1, Ccdc148, Marchf7, Rbms1, Tlk1, Hat1, Metap1d, Map3k20, Gm13670, Rbm45, Nckap1, Ctnnd1, ENSMUSG00000097187, Ube2l6, Ssrp1, P2rx3, Mtch2,
Mybpc3, Ckap5, ENSMUSG00000075036, ENSMUSG00000087018, Mir1955, 4631405J19Rik, Gm13889, ENSMUSG00000075020, Gm10801, Traf6, Prr5l, Gm13872, Gm13878, Lmo2, 4931422A03Rik, Cd59b, A930018P22Rik, Bdnf, Fibin, Lpcat4, Actc1dt, Aqr, Gm13973, ENSMUSG00000099470, Fam98b,
Gpr176, Knstrn, Ccdc32, Rpusd2, Chp1, Exd1, Nusap1, Oip5, Ndufaf1, Mga, Gm28042, ENSMUSG00000087458, Jmjd7, Mapda, Lcmt2, Serf2, Wdr76, Mfap1a, Ctdspl2, Mageb3, Spata5l1, Slc30a4, ENSMUSG00000065851, Dusp2, Adra2b,
Mal, Mtln, ENSMUSG00000109931, Nop56, Cenpb, Mavs, Gm14282, Gm14281, Gm22245, Plcb1, Jag1, Btbd3, ENSMUSG00000086450, Bfsp1, Snord17, Snx5, Mgme1, Zfp120, Abhd12, Rbck1, Dnmt3b, ENSMUSG00000079000, Efcab8, Pigu, Mir695,
Trpc4ap, Eif6, Gm16098, Phf20, Gm14225, Snhg11, Hnf4a, Ccn5, Sys1, Gm14302, Gm20458, Acot8, Zswim3, Zswim1, Zfp334, Gm14437, Gm11460, Gm14267, ENSMUSG00000093063, Cse1l, ENSMUSG00000083661, B4galt5, Rnf114, Mims2, Rtf2,
LOC118568483, Pmepa1, Pmepa1os, Vapb, Prelid3b, Zfp971, Cdh4, Psma7, Ss18l1, Gid8, Dido1, Ythdf1, Ptk6, Tpd52l2, ENSMUSG00000103881, Zfhx4, 2700069I18Rik, ENSMUSG00000104092, Gm43672, Tbl1xr1, Tnfsf10, Fndc3b, ENSMUSG00000065361, ENSMUSG00000102505, Mir7008,
Zmat3, Atp11b, Exosc9, Ccna2, Fgf2, Gm22043, Jade1, ENSMUSG00000103843, ENSMUSG00000103012, Rab33b, Gm38160, ENSMUSG00000103454, ENSMUSG00000085174, Gm8109, Rfxap, Med12l, Gm43570, ENSMUSG00000036381, ENSMUSG00000102564, ENSMUSG00000103513, 4931440P22Rik, ENSMUSG00000103620, Gm37037, Rsrc1, Ift80,
Smc4, Serpini1, Pdcd10, Golim4, Gm37256, Fnip2, 4930589L23Rik, Asic5, Gucy1b1, Trim2, Lrrc71, Prcc, Mrpl24, Naxe, Iqgap3, Mir7011, Lmna, Mir1905, Ubqln4, Lamtor2, Ssr2, Khdc4, Gm43714, Syt11, ENSMUSG00000078684,
1500004A13Rik, Msto1, Hcn3, Scamp3, Gba1, Thbs3, Kcnn3, Il6ra, Gm42809, Tpm3, Npr1, S100a3, S100a8, Lingo4, Riiad1, Selenbp2, Gabpb2, Gm16740, Cers2, ENSMUSG00000093424, Gm42578, Hmgb1-ps5, Golph3l, Gm42671, Rprd2,
Ciart, Gm42743, Gm20628, H2bc18, ENSMUSG00000094812, Itga10, Acp6, Gm43075, Fmo5, Sec22b, Gm15999, Gm5544, Hsd3b1, Trim45, Atp1a1, Mab21l3, Slc22a15, Rsbn1, ENSMUSG00000084653, ENSMUSG00000104835, Prok1, Gstm6, Gstm3, Gm12500, Gm43099,
Rnpc3, Rtca, Slc72a1, Agl, Mir137, ENSMUSG00000093000, ENSMUSG00000097311, ENSMUSG00000104178, Slc44a3, Dnttip2, Pde5a, Gm42514, Gar1, Rpl34, Gm42997, Tet2, Gm42567, Cisd2, Nfkb1, Lamtor3, Gm43689, Trmt10a, Adh6a, ENSMUSG00000064960, Bcl10,
Syde2, Dnase2b, ENSMUSG00000105529, Nexn, Gm43527, Zranb2, ENSMUSG00000105834, Wls, Tmem68, Tgs1, Dpy19l4, Tmem67, Osgin2, Ripk2, Parail, Usp45, Pnisr, Gm11899, Casp8ap2, Mdn1, ENSMUSG00000081592, Smim8, Topors, ENSMUSG00000056412, Aqp7,
Aqp3, Rpp25l, Dctn3, Rusc2, Ccdc107, Rmrp, ENSMUSG00000092675, Hint2, Spaar, Ccin, Polr1e, Slc25a51, Shb, Nans, Trim14, Gm16731, Tbc1d2, Nr4a3, Erp44, Invs, 4930522O17Rik, ENSMUSG00000085020, Ecpas, Ptgr1, Mup-ps5,
ENSMUSG00000094948, Slc31a2, Hdhd3, Gm11209, Orm2, Akna, Whrn, Lurap1l, Nfib, ENSMUSG00000080793, Adamtsl1, Haus6, Acer2, ENSMUSG00000054351, Gm49890, Cdkn2b, ENSMUSG00000088295, 0610025J13Rik, Tm2d1, ENSMUSG00000088548, Patj, Angptl3, Lepr, Slc35d1, 4921539E11Rik,
Prkaa2, Gm12744, Pars2, Tmem59, Tceanc2, Ndc1, Lrp8, Lrp8os3, Gm23354, Echdc2, Zyg11a, Coa7, Zfyve9, Kti12, Ttc39a, Ttc39aos1, Cdkn2c, Pdzk1ip1, Cyp4a12a, Cyp4a12b, Lrrc41, Uqcrh, Lurap1, Ccdc17, C530005A16Rik,
Ccdc163, Mmachc, Eif2b3, Dmap1, Ccdc24, Tmem125, Zfp691, Svbp, Foxo6, Foxo6os, Cited4, Gm23540, Zmpste24, Ppt1, Heyl, Ndufs5, Rhbdl2, ENSMUSG00000054304, Mrps15, Lsm10, Stk40, Eva1b, Mnmip1, Trappc3, Adprs,
Clspn, 5730409E04Rik, Psmb2, Gja4, Nhsl3, Fam167b, Tmem234, Eif3i, Iqcc, Khdrbs1, Tinagl1, Fabp3, ENSMUSG00000073752, Zcchc17, Snrnp40, ENSMUSG00000070717, Ythdf2, Rab42, Sesn2, Atp5if1, Gm12999, Xkr8, Themis2, ENSMUSG00000081647, ENSMUSG00000087911,
Tmem222, Slc9a1, Mir5122, Kdf1, Hmgn2, Crybg2, Cnksr1, Nipal3, Stpg1, Cnr2, Gale, ENSMUSG00000059291, Id3, E2f2, Luzp1, Kdm1a, Gm23834, ENSMUSG00000092848, ENSMUSG00000093294, Hspg2, ENSMUSG00000085823, Mul1, Pla2g5, Otud3, Rnf186,
Cplane2, ENSMUSG00000093180, Dnajc16, Cela2a, Efhd2, Gm29367, Tmem51, Tmem51os1, ENSMUSG00000096864, Zfp933, Gm13156, Mfn2, Plod1, Mad2l2, Srm, ENSMUSG00000086606, Lzic, Nmnat1, Slc25a33, Errfi1, 1700045H11Rik, Phf13, Klhl21, Gabrd, Tmem240,
1500002C15Rik, Vwa1, Mxra8os, Cdk6, Pex1, Rbm48, Cyp51, Cdk14, Steap2, ENSMUSG00000078183, Gm15611, Hgf, Gm29254, Rsbn1l, A630072M18Rik, Ptpn12, Gm42660, ENSMUSG00000088359, Gm43566, ENSMUSG00000105987, Slc4a2, Crygn, ENSMUSG00000054116, Actr3b, Rnf32,
Dnajb6, ENSMUSG00000053121, Il6, Dpysl5, AI839979, Yes1, Prr14l, Ywhah, ENSMUSG00000106896, Nsd2, Gm22847, Nop14, Grk4, Rgs12, Ablim2, D5Ertd579e, Bloc1s4, Gm43701, Gm43020, Gm42983, Gm42981, Lcorl, ENSMUSG00000105459, Sod3, ENSMUSG00000093029,
Gm26725, Tmem33, Gm40314, Atp8a1, Gm5108, Corin, Gm43417, Gm15981, Scfd2, Fip1l1, Clock, Gm7467, Igfbp7, Gm31049, ENSMUSG00000106282, Rufy3, Gc, Alb, ENSMUSG00000106863, Mthfd2l, Areg, G3bp2, Cxcl9, Art3, Gm2673,
Nup54, Scarb2, 2010109A12Rik, Ccni, Ccng2, Gm42759, ENSMUSG00000089491, Wdfy3, ENSMUSG00000106492, ENSMUSG00000104684, 1700016H13Rik, Nudt9, Gm43545, Pkd2, Gbp9, Gbp11, Gm26692, ENSMUSG00000105421, Gm43592, Rpl5, ENSMUSG00000072762, A430073D23Rik, Gm15446, Chfr, Gm22740,
ENSMUSG00000104576, Gm42161, Gm42797, Mir7028, Ankrd13a, 4930515G01Rik, Mlec, Coq5, Gcn1, Rab35, 1110006O24Rik, Gm3786, Vsig10, ENSMUSG00000072688, Spring1, Rnft2, Gm43274, Sds, Gm15690, Gm42917, Pptc7, Gm15842, Anapc7, Anapc5, Rnf34,
Tmem120b, 4932422M17Rik, Setd1b, Cfap251, Gm42907, Gm15751, Clip1, Gm42651, Kntc1, Rsrc2, Hcar2, Pitpnm2, Cdk2ap1, Rilpl1, Gm43034, Tctn2, Scarb1, Ubc, Bri3bp, Aacs, Mmp17, Chchd2, Gusb, Crcp, Gm43481,
Clip2, Gm42884, Limk1, Gm43372, Gm25492, ENSMUSG00000106913, Nsun5, Gm43091, Por, Gm16061, Styxl1, Mdh2, Dtx2, Orai2, Ap1s1, Trim56, Actl6b, Zkscan1, Gm43493, Zscan21, Zfp113, Gpc2, Stag3, Gm43720, A430033K04Rik,
Get4, Mafk, Eif3b, ENSMUSG00000097559, Zfp12, Zfp316, BC030343, Gm43397, Gm42504, Cyth3, Eif2ak1, ENSMUSG00000093856, Bhlha15, Zkscan5, Gm34333, Usp12, ENSMUSG00000104845, Rasl11a, Ubl3, ENSMUSG00000106899, Gm15411, Gm24105, ENSMUSG00000105790, N4bp2l1, Kl,
Bet1, Gm44424, Pon2, Sem1, A430035B10Rik, Tmem168, Capza2, St7, ENSMUSG00000098567, ENSMUSG00000098767, ENSMUSG00000098874, ENSMUSG00000098525, Cadps2, Ndufa5, Asb15, Zfp800, Ccdc136, ENSMUSG00000092956, Ahcyl2, 1700012C14Rik, ENSMUSG00000087613, Gm13860, D630045J12Rik, Fmc1, Tbxas1,
1700025N23Rik, Mkrn1, Gm10244, Mrps33, Casp2, Tcaf1, ENSMUSG00000107853, ENSMUSG00000094557, Zfp212, ENSMUSG00000092928, Atp6v0e2, 1700026J14Rik, Igf2bp3, Mir148a, ENSMUSG00000085412, ENSMUSG00000080205, Gm42889, Eif2ak3, Thnsl2, Chmp3, ENSMUSG00000107406, Atoh8, Tmsb10, ENSMUSG00000109556, Dctn1,
B230319C09Rik, Paip2b, Gm44127, Nat8f4, Dusp11, 4930553P18Rik, Gm44418, Aplf, E230015B07Rik, Gm5577, Gata2, Eefsec, ENSMUSG00000107561, Sec61a1, Gm44430, Mgll, ENSMUSG00000097730, Gm44005, Gm43937, Gm44207, Plxna1, Aldh1l1, Gm44002, Gm45218, Slc6a6,
Nr2c2, Adamts9, Kbtbd8, ENSMUSG00000085413, ENSMUSG00000088699, Gm33201, Gm44116, Crbn, Bhlhe40, 0610040F04Rik, Oxtr, Il17rc, Vgll4, Gm17482, Mkrn2, Mbd4, Ift122, Gm44103, Depp1, Gm43926, Zfp637, Csgalnact2, Adipor2, Hdhd5, Pex26,
Gm44148, Gm16557, Clec4a2, C1s1, Mir7045, Cd9, ENSMUSG00000101162, ENSMUSG00000076327, Tspan9, Foxm1, Rhno1, ENSMUSG00000030363, Clec2h, Gm44000, Clec12a, Clec1b, Gm44243, Gm22881, Plekha5, Ldhb, Cmas, Gm31108, 1700060C16Rik, Sox5, Sox5os2,
Irag2, ENSMUSG00000087277, Gm44428, Fgfr1op2, Ints13, Gm17216, ENSMUSG00000063171, ENSMUSG00000107526, Bicd1, Ppp1r12c, Hspbp1, Cox6b2, Isoc2b, Nat14, Zfp580, Gm36371, Zfp667, Gm20715, Or2bd2, Or6z5, Clcn4, Mir5620, Zfp551, Zscan18, Rnf225,
Zfp446, Lig1, Zswim9, Sult2a5, Ccdc9, Gm45508, ENSMUSG00000065893, Gm17981, Gm29443, Psg16, ENSMUSG00000074355, Irf2bp1, Dmwd, Gm44698, Polr1g, Mark4, Zfp111, Cadm4, Rps19, Zfp574, Mir7048, Cyp2b9, Pld3, 2310022A10Rik, Map3k10,
Zfp607b, Zfp59, Zfp974, Psmc4, Fbl, ENSMUSG00000109015, Hnrnpl, Gm44702, Actn4, Catsperg1, Yif1b, Gm44632, Zfp940, Gm26554, Tbcb, Polr2i, Alkbh6, E130208F15Rik, Scn1b, Scgb2b3, Pdcd2l, ENSMUSG00000108575, Ankrd27, Rgs9bp, Uri1,
ENSMUSG00000108334, Zfp976, Zfp975, Cldnd2, 2310002F09Rik, Gm7238, Mybpc2, Kcnc3, ENSMUSG00000109491, Pnkp, Med25, ENSMUSG00000109198, Scaf1, Nosip, Prrg2, Rcn3, Gm45669, ENSMUSG00000065628, Snord35a, Snord34, Mir5121, Hrc, Trpm4, Kcna7, Ftl1,
Nucb1, Kcnj14, Saa1, Gtf2h1, Hps5, Ldha, Uevld, Tmem86a, Gm45474, E2f8, Gm2788, Nav2, Cyfip1, Gabrb3, Mkrn3, Mtmr10, Gm45212, Asb7, Lins1, Gm44811, Gm36011, Gm44688, Mrps11, Mrpl46, Det1,
ENSMUSG00000108791, Mesp2, Cib1, Gdpgp1, Ngrn, Gm44851, Crtc3, Ndufs6b, Mex3b, Cfap161, Prss23, Gm44860, Gm44861, Crebzf, Ankrd42, Gm37008, Rsf1, Aamdc, Lrrc32, Gm45188, Gm45187, Gm18943, Serpinh1, ENSMUSG00000097974, Gm25409,
Chrdl2, Rab6a, Gm44545, P2ry6, Arap1, Folr1, Il18bp, Nup98, ENSMUSG00000082154, Arfip2, ENSMUSG00000089847, Gm45799, Dnhd1, Gm44773, Tmem9b, 4930431P19Rik, Nrip3, Gm23100, Ipo7, Adm, Ctr9, Nucb2, Rps15a, Gm45236, Vps35l,
ENSMUSG00000108979, Knop1, Iqck, ENSMUSG00000108697, Gga2, Lcmt1, Gm21957, Kdm8, Tlcd3b, Mylpf, Tbc1d10b, Zfp553, Zfp771, Zfp764l1, Srcap, 1700008J07Rik, Bcl7c, Mir762, Setd1a, ENSMUSG00000108402, Kat8, Fus, Pycard, Gm45205, 4931431B13Rik,
Rgs10, Tial1, Gm32816, Gm44647, Gm15582, Dock1, Ptpre, Ppp2r2d, Mapk1ip1, Pwwp2b, Gm16201, Paox, Or6ae1, Scgb1c1, C330022C24Rik, Bet1l, Ric8a, Sirt3, Psmd13, Mir210, Irf7, Eps8l2, Pidd1, Pnpla2, Cracr2b,
Mob2, Igf2, Cd81, R74862, Kcnq1, Gm44732, Cars1, Tnfrsf26, E230032D23Rik, Mrgpre, Fgf15, Tpcn2, Insr, Zfp358, Trappc5, Gm45231, Efnb2, ENSMUSG00000040467, Tnfsf13b, B930025P03Rik, Col4a1, Col4a2, Naxd, Ankrd10, Mir7238,
Gm45592, Gm15353, ENSMUSG00000091443, Gas6, Kbtbd11, Nek3, Slc25a15, 1810012K16Rik, Polb, Gm30692, Pomk, Gm45251, Eif4ebp1, Nrg1, Ppp2cb, Ubxn8, Tnks, ENSMUSG00000054247, Tusc3, Vps37a, Cnot7, B430010I23Rik, Frg1, ENSMUSG00000110409, Snx25,
Gm15634, Gm30931, Cenpu, Casp3, Primpol, Gm45479, Aga, Hmgb2, ENSMUSG00000109899, Nek1, Msmo1, Apela, Gm45886, Csgalnact1, Zfp930, Gm10033, Cilp2, Sugp1, Mau2, Tmem161a, Armc6, Sugp2, Rex1bd, Fkbp8, Ell,
Ssbp4, Gdf15, Pik3r2, ENSMUSG00000100691, Babam1, Abhd8, Mrpl34, Plvap, Unc13a, Zfp882, ENSMUSG00000083922, Gypa, Smarca5, Gm27048, Mgat4d, Il27ra, Rfx1, C330011M18Rik, Gm26887, Nacc1, Gcdh, ENSMUSG00000118643, Junb, Wdr83, Wdr83os,
Mylk3, Brd7, Nod2, Rpgrip1l, Fto, Crnde, Gm45764, Bbs2, ENSMUSG00000110524, Slc12a3, Gm7418, Ciapin1, Coq9, Adgrg1, Cfap20, Setd6, Cdh5, Cklf, Cmtm4, Rrad, Gm33023, Cbfb, ENSMUSG00000064494, Tradd, Fbxl8,
Atp6v0d1, ENSMUSG00000104168, Ripor1, Carmil2, Gfod2, Tsnaxip1, Ranbp10, Psmb10, Slc12a4, Dpep2, Pla2g15, Pdf, Dhodh, Tat, Cmtr2, Exosc6, Glg1, Gm24793, Bcar1, Tmem231, Mon1b, Wwox, Gm20694, Sdr42e1, ENSMUSG00000110494,
Hsbp1, Gm15898, 6430548M08Rik, Gins2, ENSMUSG00000097773, Cox4i1, Emc8, Gm27021, ENSMUSG00000097783, Fbxo31, Gm17786, ENSMUSG00000064642, Gm37497, Mir7237, Gm45893, Rab4a, Ccsap, Taf5l, Gm24459, Exoc8, Sprtn, Map10, Map3k21, Tarbp1, Gm45746,
Gm32856, Msantd4, Dync2h1, Gm47334, ENSMUSG00000111061, Jrkl, Gm18997, Mre11a, Ankrd49, Cep295, ENSMUSG00000111508, Pin1, Icam4, Icam5, Mir1900, Gm47079, Mir7083, Fli1, Dcps, ENSMUSG00000110774, Cdon, Ddx25, Robo3, Tbrg1, Gm16096,
Ubash3b, Mir100hg, Grik4, Pou2f3, Dpagt1, ENSMUSG00000088028, Gm26306, Ttc36, Gm48719, Jaml, Gm47596, Gm47964, Gm16536, Zpr1, Cadm1, 4930550C14Rik, Rab39a, Tnfaip8l3, Dmxl2, Dnaja4, Skic8, Hykk, Fbxo22, Scaper, Gm7435,
Snx33, Ptpn9, Sin3a, Commd4, Mpi, Edc3, Mir6385, Pml, Rps11-ps1, Gramd2a, Uaca, Tle3, ENSMUSG00000074256, Rplp1, Calml4, Gm48193, Gm36033, Snapc5, Rab11a, Slc51b, Pclaf, Aph1c, Gm17098, Anxa2, Gm10642,
Myzap, Cgnl1, Gm27255, Tex9, ENSMUSG00000098294, Gm44503, Dnaaf4, ENSMUSG00000096559, Ccpg1, Pierce2, Wdr72, Arpp19, Gnb5, ENSMUSG00000111348, Gm5366, Leo1, Gm47790, Fbxo9, ENSMUSG00000065037, C920006O11Rik, Gsta1, Col12a1, Filip1, Myo6, Lca5,
Gm28477, Gm2109, Bckdhb, Gm36278, Gm36927, Gm37374, Tmed3, 4930524O08Rik, Zic4, Trpc1, Rbp2, Dbr1, Msl2, Gm5627, Bfsp2, Gm29154, Acp3, Gm28548, Gm47575, Parp3, Rrp9, Dcaf1, Tmem115, Sema3b, Gm20661,
Inka1, ENSMUSG00000088955, Ip6k1, 4930535L15Rik, Amigo3, Gm37401, Dalrd3, Wdr6, Slc26a6, Plxnb1, Gm7628, Gm42432, Smarcc1, Als2cl, Tmie, Pdcd6ip, Glb1, Tmppe, Azi2, Plcd1, Dlec1, ENSMUSG00000088713, Acaa1a, Scn5a, Eif1b,
D830035M03Rik, Rpl14, Gm47097, Gm47111, 1700048O20Rik, Gm49343, Gm26797, Gm47134, Tmem158, Ccdc22, Gm36995, Syp, Prickle3, Gm14703, Gpkow, Otud5, Rbm3, Rbm3os, Porcn, B630019K06Rik, Mid1ip1, Bcor, ENSMUSG00000082757, Jade3, Araf,
Upf3b, Ndufa1, Rnf113a1, Thoc2, Stag2, Gpc4, Rbmx, Eola1, Mamld1, Xlr3a, Gm20455, Idh3g, Ssr4, Renbp, Hcfc1, Tafazzin, Dnase1l1, Atp6ap1, Lage3, G6pdx, Mpp1, F8, Fundc2, Gm7155, Amer1,
Stard8, P2ry4, Snx12, Gm19200, Jpx, Rlim, Pbdc1, Cox7b, Chmp1b2, Tent5d, Brwd3, Gla, Hnrnph2, Gprasp1, Armcx5, Tceal9, Slc25a53, Pwwp3b, Psmd10, Atg4a, Apex2, Pfkfb1, Kdm5c, Mageh1, 9530051G07Rik,
Rragb, Ubqln2, Sat1, Cdkl5, Rbbp7, Ctps2, Ca5b, Hccs, Gm15246, Uty, Ddx3y

Transcription factor: Nr1d1 (nuclear receptor subfamily 1, group D, member 1)
